microRNA set: P-type divalent copper transporter activity (GO:0043682)
Species: Mus musculus
Database: miEAA, GO Annotations indirect mature

microRNAs (9):
- mmu-miR-124-3p
- mmu-miR-15a-5p
- mmu-miR-1b-5p
- mmu-miR-466b-3p
- mmu-miR-466c-3p
- mmu-miR-466f-3p
- mmu-miR-466m-3p
- mmu-miR-466o-3p
- mmu-miR-466p-3p
